gga-miR-7b
Gallus gallus, miRDB v6.0

Method: targets predicted by MirTarget, scored from 50 to 100; a score above 80 is most likely real

Predicted targets, score 80 to 90 (100):
GPATCH2, MOCS1, UBXN2B, GABRA1, CHAF1B, TMSB15B, EPHA5, RECK, MOV10L1, CDK9, DYRK2, IRS4, ALS2, VCL, FOXN3, AGO1, CDPF1, TCF12, DNAJC7, XPR1, STRN3, SOGA1, RHOU, PARP11, SLC4A1AP,
LYPD2, NREP, VDAC3, OVALY, EPHA3, TRERF1, BBTN2, FAM168B, DOK7, PRKCB, LYPLA2, ADAMTS20, PIK3IP1, C12orf75, CCDC186, KRAS, ABHD4, KLHL15, LOC107054332, PFN2, SLC38A4, ITGA8, DPY19L4, CACYBP, ADGRL2,
RFXAP, MAFK, TMEM161B, ZBTB44, KCNJ4, PCMTD2, NDC80, KIAA1958, PGRMC1, HMG20A, ASXL1, LOC107051846, CTSZ, MECOM, PSME3, LOC776018, SMC1B, OSBPL11, NTRK2, WBSCR17, RNF151, ARFGAP1, CAMK2D, ENS-3, TRAF3,
ATAD2B, OSBPL5, KMT5A, ATP2B4, UBLCP1, NDFIP1, TUBE1, BRD3, RNF157, VEGFD, BTBD11, BANK1, SATB1, ACTL6A, NPC2, PRIMPOL, AGPS, SLC12A2, CCSER1, PTGFRN, KIF16B, VAMP1, LRRC8C, KCNF1, KDM3B

Predicted targets, score 90 to 100 (53):
SLC38A2 BLOC1S4 PARD3B KSR1 RGS7BP RRAS NR4A3 KBTBD2 SHANK2 CADM2 HERPUD2 IL1R2 MCF2 ZNF395 TRMT9B RALB KLF4 C20H20ORF24 EME1 VDAC1 HDLBP FER KREMEN1 ARIH2 ZBTB43
CKB SLC13A2 XKR6 LOC429785 CHSY3 LOC771560 HCN1 C1QTNF8 LPCAT2 LY6E SNCA UBE2D3 ORM1 FANCC KIF13A KCNK5 PPARD LSM11 WDR47 SH3GLB1 PPP4R1 SLC6A9 TNFRSF1A TM4SF19 ARID4A
IGSF3 RBMS3 GLI3

Transcript models since retired from RefSeq, score 80 or more (64):
XM_004937722, XM_001233622, XM_004939384, XM_004944816, XM_015286885, XM_004934681, NM_205468, XM_015288813, XM_015281556, XM_415281, XM_015292451, XM_015286883, XM_015289467, XM_015288794, XM_015291361, XM_015278363, XM_015287742, XM_015287631, XM_004937723, XM_015287743, XM_015288579, XM_015284429, XM_015288805, XM_015282171, XM_015272684,
XM_414478, XM_015275538, XM_004947726, XM_015281327, XM_015285054, XM_004937725, XM_015282508, XM_015278362, XM_004934680, XM_015281557, XM_015286882, XM_015286887, XM_015281680, XM_015272690, XM_015275926, XM_015281331, XM_015291363, XM_015281561, XM_004939730, XM_015287740, XM_417347, XM_015275955, XM_015272706, XM_015293618, XM_015289957,
XM_004939737, XM_015281411, XM_015297072, XM_015272699, XM_015286888, XM_015286890, XM_422601, XM_004941832, XM_015287741, XM_004937731, XM_015276520, XM_015286886, XM_015288799, XM_004935297
